# INTRACELLULAR TRAFFICKING AND LIPID SIGNALING REGULATION

Organism: Homo sapiens
Source: Enrichr library CM4AI U2OS Protein Localization Assemblies
Set type: subunits of a protein complex or assembly
Resource: https://cm4ai.org/

Genes (12):
- RMDN2 (regulator of microtubule dynamics 2)
- ARHGEF12 (Rho guanine nucleotide exchange factor 12)
- PITPNM3 (PITPNM family member 3)
- OSBPL2 (oxysterol binding protein like 2)
- OSBP2 (oxysterol binding protein 2)
- MIGA2 (mitoguardin 2)
- SNX25 (sorting nexin 25)
- TTC39B (tetratricopeptide repeat domain 39B)
- HINT3 (histidine triad nucleotide binding protein 3)
- LSG1 (large 60S subunit nuclear export GTPase 1)
- PITPNM1 (phosphatidylinositol transfer protein membrane associated 1)
- AKAP11 (A-kinase anchoring protein 11)
